Regulator: mmu-miR-804 (microRNA 804)
Species: Mus musculus
Database: RegNetwork

Targets (127):
- 2510009E07Rik (RIKEN cDNA 2510009E07 gene)
- A230051N06Rik (RIKEN cDNA A230051N06 gene)
- Abca12 (ATP-binding cassette, sub-family A member 12)
- Akap14 (A kinase anchor protein 14)
- Arhgap21 (Rho GTPase activating protein 21)
- Arhgap30 (Rho GTPase activating protein 30)
- Arhgap44 (Rho GTPase activating protein 44)
- AW146154 (expressed sequence AW146154)
- B3galt1 (UDP-Gal:betaGlcNAc beta 1,3-galactosyltransferase, polypeptide 1)
- Bloc1s2 (biogenesis of lysosomal organelles complex-1, subunit 2)
- Bmp3 (bone morphogenetic protein 3)
- Bnip2 (BCL2/adenovirus E1B interacting protein 2)
- C1galt1 (core 1 synthase, glycoprotein-N-acetylgalactosamine 3-beta-galactosyltransferase, 1)
- Cabs1 (calcium binding protein, spermatid specific 1)
- Cacnb3 (calcium channel, voltage-dependent, beta 3 subunit)
- Calr (calreticulin)
- Ccl21a (C-C motif chemokine ligand 21 (serine))
- Ccl21c
- Cd40lg (CD40 ligand)
- Cers2 (ceramide synthase 2)
- Champ1 (chromosome alignment maintaining phosphoprotein 1)
- Chst2 (carbohydrate sulfotransferase 2)
- Cibar1 (CBY1 interacting BAR domain containing 1)
- Cmtm4 (CKLF-like MARVEL transmembrane domain containing 4)
- Cntn1 (contactin 1)
- Cox6b1 (cytochrome c oxidase, subunit 6B1)
- Cpeb1 (cytoplasmic polyadenylation element binding protein 1)
- Cpxcr1 (CPX chromosome region, candidate 1)
- Ctnnb1 (catenin beta 1)
- Cul1 (cullin 1)
- Ddx42 (DEAD box helicase 42)
- Dhx35 (DEAH-box helicase 35)
- Dnase2a (deoxyribonuclease II alpha)
- Dzank1 (double zinc ribbon and ankyrin repeat domains 1)
- Egfl8 (EGF-like domain 8)
- Elmod1 (ELMO/CED-12 domain containing 1)
- Fbxo44 (F-box protein 44)
- Fgf18 (fibroblast growth factor 18)
- Fhod3 (formin homology 2 domain containing 3)
- Filip1l (filamin A interacting protein 1-like)
- Fjx1 (four jointed box 1)
- Fosl1 (fos-like antigen 1)
- Fzd3 (frizzled class receptor 3)
- Galnt14 (polypeptide N-acetylgalactosaminyltransferase 14)
- Ghrl (ghrelin)
- Gigyf1 (GRB10 interacting GYF protein 1)
- Gnrhr (gonadotropin releasing hormone receptor)
- Gpr101 (G protein-coupled receptor 101)
- Havcr2 (hepatitis A virus cellular receptor 2)
- Huwe1 (HECT, UBA and WWE domain containing 1)
- Ibtk (inhibitor of Bruton agammaglobulinemia tyrosine kinase)
- Idh1 (isocitrate dehydrogenase 1 (NADP+), soluble)
- Ifng (interferon gamma)
- Igsf5 (immunoglobulin superfamily, member 5)
- Ina (internexin neuronal intermediate filament protein, alpha)
- Itsn1 (intersectin 1 (SH3 domain protein 1A))
- Kansl2 (KAT8 regulatory NSL complex subunit 2)
- Kcna5 (potassium voltage-gated channel, shaker-related subfamily, member 5)
- Kcnf1 (potassium voltage-gated channel, subfamily F, member 1)
- Kidins220 (kinase D-interacting substrate 220)
- Larp1b (La ribonucleoprotein 1B)
- Lsm3 (LSM3 homolog, U6 small nuclear RNA and mRNA degradation associated)
- Manf (mesencephalic astrocyte-derived neurotrophic factor)
- Med6 (mediator complex subunit 6)
- Mfsd6 (major facilitator superfamily domain containing 6)
- Mif4gd (MIF4G domain containing)
- Mpped2 (metallophosphoesterase domain containing 2)
- Ms4a5 (membrane-spanning 4-domains, subfamily A, member 5)
- Ms4a8a (membrane-spanning 4-domains, subfamily A, member 8A)
- Myot (myotilin)
- Nedd4l (neural precursor cell expressed, developmentally down-regulated gene 4-like)
- Neurl2 (neuralized E3 ubiquitin protein ligase 2)
- Odz2
- Osr1 (odd-skipped related transcription factor 1)
- Per1 (period circadian clock 1)
- Pitx3 (paired-like homeodomain transcription factor 3)
- Pla2g10 (phospholipase A2, group X)
- Pnma8a (PNMA family member 8A)
- Pnpla6 (patatin-like phospholipase domain containing 6)
- Pomgnt1 (protein O-linked mannose beta 1,2-N-acetylglucosaminyltransferase)
- Ppfibp2 (PTPRF interacting protein, binding protein 2 (liprin beta 2))
- Ppil1 (peptidylprolyl isomerase (cyclophilin)-like 1)
- Ppl (periplakin)
- Ppp1cc (protein phosphatase 1 catalytic subunit gamma)
- Ppp1r12a (protein phosphatase 1, regulatory subunit 12A)
- Prrx2 (paired related homeobox 2)
- Prss44 (serine protease 44)
- Psrc1 (proline/serine-rich coiled-coil 1)
- Ptpn1 (protein tyrosine phosphatase, non-receptor type 1)
- Rad1 (RAD1 checkpoint DNA exonuclease)
- Rbm12 (RNA binding motif protein 12)
- Rerg (RAS-like, estrogen-regulated, growth-inhibitor)
- Rnase9 (ribonuclease, RNase A family, 9 (non-active))
- Safb2 (scaffold attachment factor B2)
- Samtor (S-adenosylmethionine sensor upstream of mTORC1)
- Serpinb7 (serine (or cysteine) peptidase inhibitor, clade B, member 7)
- Sh2d1a (SH2 domain containing 1A)
- Sirpa (signal-regulatory protein alpha)
- Slc14a2 (solute carrier family 14 (urea transporter), member 2)
- Slc22a7 (solute carrier family 22 (organic anion transporter), member 7)
- Slc24a3 (solute carrier family 24 (sodium/potassium/calcium exchanger), member 3)
- Slc30a8 (solute carrier family 30 (zinc transporter), member 8)
- Slc35a5 (solute carrier family 35, member A5)
- Slc38a6 (solute carrier family 38, member 6)
- Snx24 (sorting nexing 24)
- Spata7 (spermatogenesis associated 7)
- Stap1 (signal transducing adaptor family member 1)
- Tagap (T cell activation Rho GTPase activating protein)
- Tceal8 (transcription elongation factor A (SII)-like 8)
- Tex14 (testis expressed gene 14 intercellular bridge forming factor)
- Tgm6 (transglutaminase 6)
- Tmem100 (transmembrane protein 100)
- Tor2a (torsin family 2, member A)
- Trim41 (tripartite motif-containing 41)
- Ufc1 (ubiquitin-fold modifier conjugating enzyme 1)
- Uhrf2 (ubiquitin-like, containing PHD and RING finger domains 2)
- Umod (uromodulin)
- Vps13b (vacuolar protein sorting 13B)
- Wdr6 (WD repeat domain 6)
- Whr1 (winged helix repair factor 1)
- Yipf3 (Yip1 domain family, member 3)
- Zdhhc16 (zinc finger, DHHC domain containing 16)
- Zfp410 (zinc finger protein 410)
- Zfp617 (zinc finger protein 617)
- Zfp788 (zinc finger protein 788)
- Zfp879 (zinc finger protein 879)
- Zmat3 (zinc finger matrin type 3)
